Gene-disease associations from all sources, text mining included, DisGeNET
Organism: Homo sapiens

MENTAL RETARDATION, X-LINKED 35: THOC2
MENTAL RETARDATION, X-LINKED 41: GDI1, DLG3
MENTAL RETARDATION, X-LINKED 42: DLG3, GDI1
MENTAL RETARDATION, X-LINKED 49: DLG3, GDI1
MENTAL RETARDATION, X-LINKED 50: DLG3, GDI1
MENTAL RETARDATION, X-LINKED 53: DLG3, GDI1
MENTAL RETARDATION, X-LINKED 61: RLIM
MENTAL RETARDATION, X-LINKED 72: RAB39B, DLG3, GDI1
MENTAL RETARDATION, X-LINKED 73: DLG3, GDI1
MENTAL RETARDATION, X-LINKED 77: DLG3, GDI1, ABCG2
MENTAL RETARDATION, X-LINKED 78: IQSEC2, DLG3, GDI1
MENTAL RETARDATION, X-LINKED 81: DLG3, GDI1
MENTAL RETARDATION, X-LINKED 82: DLG3, GDI1
MENTAL RETARDATION, X-LINKED 84: DLG3, GDI1
MENTAL RETARDATION, X-LINKED 88 (disorder): AGTR2, DLG3, GDI1
MENTAL RETARDATION, X-LINKED 89: ZNF41, DLG3, GDI1
MENTAL RETARDATION, X-LINKED 90 (disorder): DLG3, GDI1
MENTAL RETARDATION, X-LINKED 91 (disorder): ZDHHC15, DLG3, GDI1
MENTAL RETARDATION, X-LINKED 93 (disorder): BRWD3, DLG3, GDI1
MENTAL RETARDATION, X-LINKED 94 (disorder): GRIA3
MENTAL RETARDATION, X-LINKED 95: MAGT1, DLG3, GDI1
MENTAL RETARDATION, X-LINKED 96: SYP, DLG3, GDI1
MENTAL RETARDATION, X-LINKED 98: NEXMIF, DLG3, GDI1
MENTAL RETARDATION, X-LINKED 99: USP9X, DLG3, GDI1
MENTAL RETARDATION, X-LINKED 99, SYNDROMIC, FEMALE-RESTRICTED: USP9X
MENTAL RETARDATION, X-LINKED, SYNDROMIC 11: RBMX
MENTAL RETARDATION, X-LINKED, SYNDROMIC 16: FGD1
MENTAL RETARDATION, X-LINKED, SYNDROMIC 32: CLIC2
MENTAL RETARDATION, X-LINKED, SYNDROMIC 33: TAF1
MENTAL RETARDATION, X-LINKED, SYNDROMIC 34: NONO
MENTAL RETARDATION, X-LINKED, SYNDROMIC, 35: RPL10
MENTAL RETARDATION, X-LINKED, SYNDROMIC, BAIN TYPE: HNRNPH2
MENTAL RETARDATION, X-LINKED, SYNDROMIC, CLAES-JENSEN TYPE: KDM5C
MENTAL RETARDATION, X-LINKED, SYNDROMIC, HOUGE TYPE: CNKSR2
MENTAL RETARDATION, X-LINKED, SYNDROMIC, NASCIMENTO TYPE: UBE2A
MENTAL RETARDATION, X-LINKED, SYNDROMIC, RAYMOND TYPE: ZDHHC9
MENTAL RETARDATION, X-LINKED, WITH OR WITHOUT SEIZURES, ARX-RELATED (disorder): ARX, DLG3, ABCG2
MENTAL RETARDATION, X-LINKED, WITH SHORT STATURE (disorder): CUL4B
MENTAL RETARDATION, X-LINKED, WITH SHORT STATURE, HYPOGONADISM, AND ABNORMAL GAIT: CUL4B, LAMP2
MENTAL RETARDATION-HYPOTONIC FACIES SYNDROME, X-LINKED: ATRX
